increased urine glucose level
Mus musculus (genes given as human orthologs), Harmonizome dataset MPO Gene-Phenotype Associations

Link: http://www.informatics.jax.org/searches/Phat.cgi?id=MP:0001759
Set type: phenotype
Association: gene-phenotype associations from phenotyping studies of knockout mice
Measurement: association by various assays depending on phenotype

Genes (19):
AQP7, ASIP, CDK4, CLCN5, CRH, DNAJC3, GCK, GDF15, HNF1A, INS, INSR, LEP, LEPR, MAF, MAFA, NEUROG3, SIM1, SLC5A1, SLC5A2
